Organism: Bos taurus
Source: Gene Ontology annotations
Aspect: biological process
Evidence codes: IDA direct assay

Genes annotated directly (1):
- GH1 (growth hormone 1): acts upstream of or within, IDA PMID:10459853

Further genes annotated to more specific terms (43):
- A0AAF6ZDH4
- BRCA1 (BRCA1 DNA repair associated)
- CDK12 (cyclin dependent kinase 12)
- CLOCK (clock circadian regulator)
- CNOT1 (CCR4-NOT transcription complex subunit 1)
- CNOT2 (CCR4-NOT transcription complex subunit 2)
- CNOT9 (CCR4-NOT transcription complex subunit 9)
- CRY1 (cryptochrome circadian regulator 1)
- CRY2 (cryptochrome circadian regulator 2)
- DDRGK1 (DDRGK domain containing 1)
- DDX5 (DEAD-box helicase 5)
- DNAAF4 (dynein axonemal assembly factor 4)
- EP300 (E1A binding protein p300)
- F1MNS7
- FOXH1 (forkhead box H1)
- HDAC1 (histone deacetylase 1)
- HEYL (hes related family bHLH transcription factor with YRPW motif like)
- KANK2 (KN motif and ankyrin repeat domains 2)
- KMT2D (lysine methyltransferase 2D)
- LATS1 (large tumor suppressor kinase 1)
- NCOR1 (nuclear receptor corepressor 1)
- NODAL (nodal growth differentiation factor)
- NR0B1 (nuclear receptor subfamily 0 group B member 1)
- PAGR1 (PAXIP1 associated glutamate rich protein 1)
- PAK1 (p21 (RAC1) activated kinase 1)
- PARK7 (Parkinsonism associated deglycase)
- PER1 (period circadian regulator 1)
- RNF14 (ring finger protein 14)
- RNF6 (ring finger protein 6)
- SAFB2 (scaffold attachment factor B2)
- SIRT1 (sirtuin 1)
- SMARCA4 (SWI/SNF related, matrix associated, actin dependent regulator of chromatin, subfamily a, member 4)
- SRARP (steroid receptor associated and regulated protein)
- STRN3 (striatin 3)
- TCF21 (transcription factor 21)
- TP63 (tumor protein p63)
- TRIM68 (tripartite motif containing 68)
- UBA5 (ubiquitin like modifier activating enzyme 5)
- UFL1 (UFM1 specific ligase 1)
- UFM1 (ubiquitin fold modifier 1)
- UFSP2 (UFM1 specific peptidase 2)
- WBP2 (WW domain binding protein 2)
- ZNF366 (zinc finger protein 366)

GO term: regulation of intracellular steroid hormone receptor signaling pathway
Any process that modulates the frequency, rate or extent of the activity of any intracellular steroid hormone receptor signaling pathway.
Identifier: GO:0033143
Parent terms: is a regulation of intracellular signal transduction
Regulates: regulates nuclear receptor-mediated steroid hormone signaling pathway
Child terms with annotated genes: negative regulation of intracellular steroid hormone receptor signaling pathway (23); positive regulation of intracellular steroid hormone receptor signaling pathway (6); regulation of intracellular estrogen receptor signaling pathway (22); regulation of androgen receptor signaling pathway (16); regulation of nuclear receptor-mediated glucocorticoid signaling pathway (4)
